Organism: Homo sapiens
Source: Orphanet rare diseases and associated genes

Associated genes (1):
- BEST1 (bestrophin 1): disease-causing germline mutation(s), PMID:20301346 PMID:16754206

Disease: Best vitelliform macular dystrophy
Best vitelliform macular dystrophy (BVMD) is a genetic macular dystrophy characterized by loss of central visual acuity, metamorphopsia and a decrease in the Arden ratio secondary to an egg yolk-like lesion located in the foveal or parafoveal region.
Identifier: ORPHA:1243
Parent terms: is a Rare genetic isolated progressive predominantly macular disorder; is a Rare isolated progressive predominantly macular disorder
